Organism: Homo sapiens
Source: Enrichr library Orphanet Augmented 2021
Set type: genes associated with a disease
Resource: http://www.orphadata.org/

Genes (102):
ABCA12, ADGRF1, ADGRF4, ALDH3B2, ALOXE3, ANXA8, AP1S3, BMAL2, C6orf132, CDCP1, CHMP4C, COL17A1, CRCT1, CST6, CTSV, DSC3, DSG3, EHF, EREG, FAM25A, FGFBP1, GJB2, GJB3, GJB4, GPR157,
GPR87, GRHL1, GRHL3, GSDMC, HEPHL1, HES2, IGFL1, IL1A, IL36B, IL36G, IL36RN, IL38, IVL, KLC3, KLK10, KLK5, KLK7, KLK8, KLK9, KRT14, KRT15, KRT16, KRT6A, KRT6B, KRT6C,
KRT78, LAD1, LCE3D, LCE3E, LIPH, LIPK, LRRC8E, LY6D, LYPD3, MARVELD2, MREG, NCCRP1, NECTIN4, NIPAL1, OVOL1, PGLYRP3, PLA2G2F, PLA2G4E, PLEKHN1, PNLIPRP3, POU2F3, PROM2, PRRG4, PRSS22, PTK6,
RAET1E, RAET1L, RNASE7, RNF223, S100A2, S100A7, SBSN, SCEL, SERPINB13, SERPINB4, SERPINB5, SERPINB7, SFN, SH2D3A, SPRR1A, SPRR1B, SPRR2A, SPRR2D, SPRR2E, SULT2B1, TMEM184A, TMEM40, TMOD3, TMPRSS11E, TNS4,
TRIM29, WFDC5

Set: Pustulosis palmaris et plantaris ORPHA:163927
